regulation of inclusion body assembly
Xenopus tropicalis, Gene Ontology annotations

Any process that modulates the rate, frequency, or extent of inclusion body assembly. Inclusion body assembly is the aggregation, arrangement and bonding together of a set of components to form an inclusion body.

Identifier: GO:0090083
Parent terms: is a regulation of cellular component biogenesis; is a regulation of cellular component organization
Regulates: regulates inclusion body assembly
Aspect: biological process
Evidence codes: IBA biological aspect of ancestor

Genes annotated directly (1):
- bag5 (BAG cochaperone 5): involved in, IBA
